# Asic1

Organism: Mus musculus
Source: miEAA, miRTarBase mature

microRNAs (2):
- mmu-miR-425-5p
- mmu-miR-692
